intestine polyps
Mus musculus (genes given as human orthologs), Harmonizome dataset MPO Gene-Phenotype Associations

Link: http://www.informatics.jax.org/searches/Phat.cgi?id=MP:0008011
Set type: phenotype
Association: gene-phenotype associations from phenotyping studies of knockout mice
Measurement: association by various assays depending on phenotype

Genes (10):
- APC (APC regulator of Wnt signaling pathway)
- CDX2 (caudal type homeobox 2)
- MCM2 (minichromosome maintenance complex component 2)
- MSH2 (mutS homolog 2)
- PPARD (peroxisome proliferator activated receptor delta)
- PRKDC (protein kinase, DNA-activated, catalytic subunit)
- PTEN (phosphatase and tensin homolog)
- SMAD4 (SMAD family member 4)
- STK11 (serine/threonine kinase 11)
- TP53 (tumor protein p53)
